# ribonucleoside-diphosphate reductase activity

Organism: Xenopus laevis
Source: Gene Ontology annotations
Aspect: molecular function
Evidence codes: IEA electronic annotation

Catalysis of the formation of 2'-deoxyribonucleoside diphosphate from ribonucleoside diphosphate, using either thioredoxin disulfide or glutaredoxin disulfide as an acceptor.

Genes annotated directly (1):
- rrm1.L (ribonucleotide reductase M1 L homeolog): enables, IEA

Further genes annotated to more specific terms (3):
- rrm2b.S (ribonucleotide reductase M2 B (TP53 inducible) S homeolog)
- rrm2.L (ribonucleotide reductase M2, gene 1 L homeolog)
- rrm2.2.L (ribonucleotide reductase M2, gene 2 L homeolog)

Identifier: GO:0061731
Synonyms: ribonucleoside 5'-diphosphate reductase activity; ribonucleotide diphosphate reductase activity
Parent terms: is a oxidoreductase activity, acting on CH or CH2 groups, disulfide as acceptor
Child terms with annotated genes: ribonucleoside-diphosphate reductase activity, thioredoxin disulfide as acceptor (4)
